Organism: Homo sapiens
Source: Harmonizome dataset DisGeNET Gene-Disease Associations
Set type: disease
Association: gene-disease associations curated from genetic association studies
Measurement: genetic association by data aggregation from genome-wide association and other genetic association studies

Genes (32):
ALK ARAF BRAF CD163 CD1A CD274 CD68 CSF1R EPHB2 HPRT1 IFNGR1 IL6 KIF5B MAP2K1 MAP2K2 MAP2K7 MAPK1 POU6F1 PPT2 PTGS1 PTPRC RAF1 RET S100A1 S100B
SEMA6A SLC29A3 TIMP1 TLR7 TP53 XIAP ZHX2

Set: Histiocytosis
A lymphatic system disease that is characterized by an excessive number of histiocytes. (Human Disease Ontology, DOID_3405)
Link: https://www.disgenet.org/browser/0/1/0/C0019618
